microRNA set: SOX11
Species: Homo sapiens
Database: miEAA, miRTarBase mature

microRNAs (48):
- hsa-miR-4441
- hsa-miR-32-5p
- hsa-miR-376a-5p
- hsa-miR-8061
- hsa-miR-505-3p
- hsa-miR-455-5p
- hsa-miR-1207-5p
- hsa-miR-148b-3p
- hsa-miR-92b-3p
- hsa-miR-6894-5p
- hsa-miR-145-5p
- hsa-miR-4763-3p
- hsa-miR-1252-3p
- hsa-miR-4760-5p
- hsa-miR-320e
- hsa-miR-4270
- hsa-miR-550a-3-5p
- hsa-miR-765
- hsa-miR-7854-3p
- hsa-miR-6893-5p
- hsa-miR-197-3p
- hsa-miR-136-3p
- hsa-miR-3689d
- hsa-miR-7847-3p
- hsa-miR-550a-5p
- hsa-miR-3662
- hsa-miR-550b-2-5p
- hsa-miR-128-3p
- hsa-miR-1271-3p
- hsa-miR-367-3p
- hsa-miR-25-3p
- hsa-miR-539-5p
- hsa-miR-7844-5p
- hsa-miR-122b-3p
- hsa-miR-940
- hsa-miR-4698
- hsa-miR-766-5p
- hsa-miR-212-3p
- hsa-miR-363-3p
- hsa-miR-92a-3p
- hsa-miR-21-3p
- hsa-miR-7154-3p
- hsa-miR-6851-5p
- hsa-miR-221-3p
- hsa-miR-4528
- hsa-miR-339-5p
- hsa-miR-6754-5p
- hsa-miR-6808-5p
